Gene list: Cleft Lip
Species: Homo sapiens
Database: Harmonizome dataset CTD Gene-Disease Associations
Link: http://ctdbase.org/detail.go?type=disease&acc=MESH:D002971
Set type: disease
Association: gene-disease associations by manual literature curation
Measurement: association by literature curation

Genes (707):
FGF9 THAS TP63 MTHFS MTHFR SLC19A1 TYMS BHMT2 IRF6 ABCA4 MYC SUMO1 FGFR2 SPRY2 FGF8 MAFB NOS3 MTR FGF7 PTCH1 FGF2 TCN2 FGFR1 FGFR3 FGF3
FGF10 TKT NRP1 BDNF RPSA GLUL PPARGC1A TGFB2 ABCG2 PIK3R3 SCARB1 MAP1B PRICKLE2 F2R KAT6B ADAM17 GRIA3 NUCLEOLIN TENM3 DNAJB5 PIK3R1 HSPA8 MAT2A GPM6B SH3GLB1
EGR3 ABCC3 VCL S100A8 TNFRSF11B ENAH TGIF1 NFKB1 CFLAR DUSP1 HHIP CYP39A1 EDNRB ITGA1 UGDH TFDP2 FUBP1 ABCC5 SLC35A3 FGL1 HIF1A MMP13 PDCD5 LMO7 GSTO1
CTSB HMGCS1 CX3CL1 ATF4 FBXL3 MEF2A RPA2 IGF1R PBX1 GHR DDIT3 IGFBP2 H19 SHMT1 RAMP2 SIN3A GFRA1 LOXL2 SEMA3E THRAP3 FMN2 RAB2A IGFBP3 EIF2AK3 ZBTB16
PRMT1 HSP90AB1 GSK3B PGK1 TUBA4A INHBA GSR CHDH ZNF207 FOSB CPS1 TPM1 UBE2S PBX3 RASGRP2 RO60 EGR2 JUN GGCX G6PC1 MIF PDGFA CCND1 PANK3 NR3C1
TLR4 ITGA2 STAT1 POU3F1 C1QTNF4 NR2F2 GRIN1 COL1A1 TFRC ACIN1 VCAM1 CEBPB ITGB1 GPX2 MET ANAPC5 CAT DVL1 RERG CYBA EGLN3 ADCY2 WNT5A HSPA4L CLK4
EIF4G3 BCL2L11 SLC32A1 CUL4A GRIK5 SYP PPP3CA MCM7 NT5E CCN1 HSPB7 MN1 AP1S2 TMEM163 CAPZB SPTBN1 CXCL10 EGR1 SCLY ZMIZ1 FAS GRIK2 MBD2 DNM3OS EIF5
NIPBL EPHA4 ARHGAP26 EIF4EBP2 MAOA EFNA1 SDC4 NPAS2 PIK3R5 UGCG NCF1 MAP2 GRIA1 LPP CAMK2G PLPP2 TAF9B TIMM17A DDX6 ARC GCLM IGF1 KLF5 XBP1 ADAM19
NCALD ADAMTS9 SCN1A MME SLC22A7 DNMT3B CBS EIF3C CD93 ADCY6 DNAJC12 FRMD4A ABCA5 PRICKLE1 CRYM ATXN1 CPD SLK CLTB GATA3 TGFB1 PMAIP1 COX6A1 AR EEF1A1
PER2 RBP1 RRBP1 TANK LAMA2 ETNK1 PTPN3 MARCKS CTSD UCHL1 RELA CREB1 SON PLA2G12A RASL11B MID1IP1 JAK1 COL1A2 ATP5F1B SERPINI1 CLIP1 SMARCA2 NFYB GLB1 PDGFC
RABGAP1L ALDH2 MGLL CNTF SLC19A2 FZD4 GRINA PRKD3 DAPK3 EFNB1 ARHGEF7 BLNK PTPRO PLCE1 CYP7B1 UNG VAT1 SPARCL1 RECK MAPK8 TGFB3 KLF9 GRIP1 DENND5B CTNNB1
FBP2 TCF7L2 DDR1 RAPGEF4 FADS2 S100A4 VEGFA ST13 NTRK2 TFAP2A AK3 EIF3A CXCL2 AKR7A3 CDX4 HSPD1 NEUROG1 ZRANB1 GNA13 HOXA7 ZEB2 FOXO1 NET1 GPRC5A DSP
DSC2 ALDOA PER3 POU2F1 PDGFRA LDLR NOX4 B2M IFITM3 GM2A CHPT1 CALM2 HOXB4 BNC1 GSTM2 SLC10A1 PRKCA XRN1 RSPH1 VPS26A MGA HMOX1 FLNB ENPEP GADD45A
GOT1 HSPE1 GLDC LAMB1 AZIN1 POLR3D ZDHHC21 ATOH8 CRYBG3 MORC4 MBP PDPK1 SPON1 WFDC2 KPNB1 RAD23B CCN2 ENTPD5 ALAS1 FOXQ1 ZBTB20 JUNB CD36 DLX1 EFNA2
KLHL27 AXIN2 ABHD15 BAMBI DST NOCT PTEN BMP4 GSTP1 PSMB2 ROCK2 SLC4A4 PNRC1 DHFR SLC2A2 CHKA FUS DYNLL1 FMO2 RPS6KA1 GNAQ UBR1 TUT4 CYP2C8 RSF1
DIPK1A HAND2 SMC5 POMGNT1 ONECUT2 PDK4 GPRASP3 TJP1 VIM XDH CLU GADD45G BACH1 GAD2 OGT TNFAIP2 PA2G4 PDE4DIP SLC7A2 GRB10 CREBBP TRAF2 ELF3 BCLAF1 ACKR3
LRRN1 FILIP1 PTPRB ANKHD1 ERCC8 KLHL12 JUND YIF1A HECTD2 NTM SLC36A1 TSPYL4 NR2F1 CAMK2D PSMC4 FOXP1 PRSS8 RBBP4 HBEGF PDGFRB TRADD GUCY1B1 FAT1 SRM APOLD1
MPHOSPH9 CALR HPS1 MANSC1 PRPF18 TFAP4 ADAT2 USP53 CLIC4 IGF2R ACTG2 TNFRSF19 ROCK1 WIPI1 ADORA2B ALDH1A1 GRIA2 ATP2A2 BNIP3 GCLC RPS6KA3 DFFA PSMA4 FOXA2 UBE2I
PRKCE FOS PPP2R2C CAMK2B PRKCB EFNB2 KCTD1 PLTP CIDEA TMEM63A RND2 KLHL23 IGSF8 USP25 SLC49A4 RBM47 ANKRD44 BCOR CHST11 BACE1 GEM TGM1 RHOA IL1A EPHX2
CDH1 HSPA1A TNFSF10 NFIX NFIA SLC25A4 HSPB1 GSTA1 DENND2D ARNT SYNPO2 CCL2 ID3 BPNT2 STYX NARF NDUFA9 MYOM1 DKK2 PRR16 LRP11 RAC1 CYBB CD47 NOL3
NAP1L1 MFGE8 POR ANXA5 APOB CXCL14 CHKB MED14 EYA2 MTPN SERTAD4 SOCS6 SESTD1 GPR88 GNB4 RICTOR LYST RAB3C RASSF3 PPP3CC SOX6 ERO1B PPP1R12A CCNE1 ALDH1A3
ECE1 PRDX1 SLC7A11 GABRB3 ARRDC3 ACTA2 GH1 RTN4 LIFR GUCY1A1 ARHGDIA PLOD2 RASD1 NQO1 ERBIN SPINK5 PPARG HDAC7 MSRB3 LIN7B RHOJ MAPRE3 SART1 SPAG4 NANS
NFS1 ENO3 ABAT SRXN1 IGF2 KRT8 ANXA1 TRIB1 NFKBIA TLCD4 POLR2F CCDC88A ABCB10 ZKSCAN1 PDZRN3 GNG4 UBE2V2 MIB1 NEB NAPA ULK2 RORB AGFG1 GRIK3 SNX9
ATRNL1 FUT4 ATP2B1 ABTB3 AFP GRHL1 ALCAM LPIN1 PPARA SLC2A4 AGT INSIG1 CPSF6 DNAJC3 PAK6 SH3YL1 MED13 EFNB3 PCBD1 GAB2 NACC2 CUL5 PURB PCMTD1 SPTBN2
LHFPL2 NTN4 ME1 TSPAN13 UNC13B BEX1 LYSMD2 CYP2B6 AKAP12 ZEB1 RORA BRAF IFT25 ITGA5 EFNA5 CERT1 MTHFD2 FN1 SSR2 MAGED1 DDX39B GYPC STAMBPL1 CELSR1 ECHDC1
B3GALNT1 RASSF5 PER1 NRIP1 CYP4A11 SGK1 PCK1 ATRX QPRT SBNO1 EIF1AX LONRF3 PDE9A BAZ2B FOXC2 LPGAT1 TPST1 JADE1 ABLIM3 ZIC1 PJA2 RDH10 WLS GBX2 ISOC1
TMC5 FKBP4 MYCN E2F1 ERRFI1 FZD8 SGCB TESC FABP6 FZD6 ZCCHC7 BCL2L13 MAP6 CLIC5 AFAP1 PLEKHA1 HGF TAOK1 SIVA1 MOCS1 BRWD1 RUVBL2 TLE5 SLC48A1 TOMM70
RRAGC MYL6 CMTM6 TMEM45A TCF4 CBR3 CFL1 NCOR1 NEDD9 GSTM3 CYP2C9 EIF2A DGAT2 PTGDS GPAM ID2 EFNA3 PATJ PTP4A3 TSPAN5 NAA15 TRPS1 UGT1A6 PLEKHA5 PDIA4
ATM CHSY1 CAV1 SOX1 TRIM45 ASS1 S100A10
